# GOMF_RRNA_CYTOSINE_METHYLTRANSFERASE_ACTIVITY

Organism: Mus musculus
Source: MSigDB 2026.2.Mm, GO molecular function

rRNA (cytosine) methyltransferase activity

Members (6):
- Mettl15 (methyltransferase like 15)
- Nop2 (NOP2 nucleolar protein)
- Nsun2 (NOL1/NOP2/Sun domain family member 2)
- Nsun4 (NOL1/NOP2/Sun domain family, member 4)
- Nsun5 (NOL1/NOP2/Sun domain family, member 5)
- Nsun6 (NOL1/NOP2/Sun domain family member 6)

Exact source: GO:0016434
